vitamin D3 25-hydroxylase activity (GO:0030343)
Homo sapiens, miEAA, GO Annotations indirect mature

microRNAs (2):
hsa-let-7a-5p, hsa-miR-27b-3p
